# PD043124

Organism: Homo sapiens
Source: Probes & Drugs

Targets (4):
- MAPK11 (mitogen-activated protein kinase 11): biochemical pActivity 8.1; cellular pActivity 6.0
- MAPK12 (mitogen-activated protein kinase 12): biochemical pActivity 8.1; cellular pActivity 6.0
- MAPK13 (mitogen-activated protein kinase 13): biochemical pActivity 8.1; cellular pActivity 6.0
- MAPK14 (mitogen-activated protein kinase 14): biochemical pActivity 6.71
